# organic anion transport

Organism: Homo sapiens
Source: Harmonizome dataset GO Biological Process Annotations 2015
Set type: biological process

The directed movement of organic anions into, out of or within a cell, or between cells, by means of some agent such as a transporter or pore. Organic anions are atoms or small molecules with a negative charge which contain carbon in covalent linkage. (Gene Ontology, GO_0015711)

Genes (339):
ABCA1, ABCA12, ABCA13, ABCA4, ABCA7, ABCB11, ABCC11, ABCC2, ABCC3, ABCC5, ABCD1, ABCG1, ABCG8, ACACA, ACACB, ACE, ACSL1, ACSL3, ACSL4, ACSL6, AGXT, AKR1C1, AKR1C4, ALB, ANXA1,
APBA1, APOA1, APOA2, APOA5, APOC1, APOC2, APOC3, APOE, AQP1, AQP8, AQP9, ARL6IP5, ASIC3, ATP10A, ATP10B, ATP10D, ATP11A, ATP11B, ATP11C, ATP8A1, ATP8A2, ATP8B1, ATP8B2, ATP8B3, ATP8B4,
ATP9A, ATP9B, AVP, BAAT, BDKRB2, BDNF, CA1, CA12, CA13, CA14, CA2, CA3, CA4, CA5A, CA5B, CA6, CA7, CA9, CACNA1A, CACNB4, CALHM1, CD36, CDC50A, CETP, CFTR,
CLN3, CLN8, CPLX1, CPT1A, CPT1B, CPT2, CPTP, CROT, CTNS, DRD2, DRD3, DRD4, EMB, FABP1, FABP3, FABP6, FOLR1, FOLR2, FOLR3, GIPC1, GJA1, GLS, GLS2, GOT2, GRM2,
HBB, HTT, KCNJ10, KCNN4, KISS1R, LCN1, LCN12, LDLR, MFSD2A, MIP, MPC1, MPC1L, MPC2, MYO6, NFKBIE, NHERF1, NMB, NMUR2, NPC2, NTRK2, OCA2, P2RX7, PCTP, PDPN, PDZK1,
PEX3, PITPNA, PITPNB, PITPNC1, PITPNM1, PITPNM3, PLA2G10, PLA2G1B, PLA2G4A, PLA2G4F, PLA2G5, PLIN2, PNPLA8, PPARA, PPARD, PPARG, PPFIA1, PPFIA2, PPFIA3, PPFIA4, PRAF2, PRELID1, PRELID2, PRELID3A, PRELID3B,
PRKAA2, PRKAB2, PRKAG2, PSEN1, PTGER3, RAB3A, RHAG, RIMS1, SCARB1, SERINC1, SERINC2, SERINC3, SERINC5, SFXN5, SH3BP4, SLC10A1, SLC10A2, SLC10A3, SLC10A4, SLC10A5, SLC10A6, SLC11A1, SLC13A2, SLC13A3, SLC13A5,
SLC15A4, SLC16A1, SLC16A10, SLC16A11, SLC16A12, SLC16A13, SLC16A14, SLC16A2, SLC16A3, SLC16A4, SLC16A5, SLC16A6, SLC16A7, SLC16A8, SLC16A9, SLC17A3, SLC17A5, SLC17A6, SLC17A7, SLC17A8, SLC19A1, SLC19A2, SLC1A1, SLC1A2, SLC1A3,
SLC1A4, SLC1A5, SLC1A6, SLC1A7, SLC22A11, SLC22A12, SLC22A13, SLC22A16, SLC22A4, SLC22A5, SLC22A6, SLC22A7, SLC22A8, SLC22A9, SLC23A1, SLC23A2, SLC25A1, SLC25A10, SLC25A11, SLC25A12, SLC25A13, SLC25A15, SLC25A17, SLC25A20, SLC25A22,
SLC25A24, SLC25A26, SLC25A32, SLC25A42, SLC25A6, SLC26A1, SLC26A3, SLC26A6, SLC26A7, SLC26A8, SLC26A9, SLC27A1, SLC27A2, SLC27A4, SLC27A5, SLC27A6, SLC2A1, SLC2A2, SLC32A1, SLC33A1, SLC35A1, SLC35A2, SLC35A3, SLC35B1, SLC35B2,
SLC35B4, SLC35D1, SLC36A1, SLC36A2, SLC36A3, SLC36A4, SLC38A1, SLC38A10, SLC38A11, SLC38A2, SLC38A3, SLC38A4, SLC38A5, SLC38A6, SLC38A7, SLC38A8, SLC38A9, SLC3A1, SLC3A2, SLC43A1, SLC43A2, SLC46A1, SLC4A1, SLC4A10, SLC4A11,
SLC4A2, SLC4A3, SLC4A4, SLC4A5, SLC4A7, SLC4A8, SLC4A9, SLC51A, SLC51B, SLC52A1, SLC52A2, SLC52A3, SLC5A6, SLC66A1, SLC6A1, SLC6A11, SLC6A12, SLC6A13, SLC6A14, SLC6A15, SLC6A17, SLC6A18, SLC6A19, SLC6A20, SLC6A5,
SLC6A6, SLC6A7, SLC6A8, SLC6A9, SLC75A1, SLC7A1, SLC7A10, SLC7A11, SLC7A13, SLC7A14, SLC7A2, SLC7A3, SLC7A4, SLC7A5, SLC7A6, SLC7A7, SLC7A8, SLC7A9, SLCO1A2, SLCO1B1, SLCO1B3, SLCO1C1, SLCO2A1, SLCO2B1, SLCO3A1,
SLCO4A1, SLCO4C1, SNAP25, SPX, STARD10, STX1A, STXBP1, SYT1, TRIAP1, TRPC4, TSPOAP1, UNC13B, VAMP2, XK

Link: http://amigo.geneontology.org/amigo/term/GO:0015711
